Organism: Mus musculus
Source: Alliance of Genome Resources disease annotations
Evidence codes: IEA electronic annotation

Associated genes (4):
- Vdr (vitamin D (1,25-dihydroxyvitamin D3) receptor): implicated via orthology, IEA based on VDR (Hsa)
- Ccnd1 (cyclin D1): implicated via orthology, IEA based on CCND1 (Hsa)
- Pth (parathyroid hormone): marker via orthology, IEA based on PTH (Hsa)
- Mir30e (microRNA 30e): implicated via orthology, IEA based on MIR30E (Hsa)

Disease: primary hyperparathyroidism
A hyperparathyroidism that is characterized by overproduction of parathyroid hormone and elevated levels of calcium in the blood.
Identifier: DOID:11202
Synonyms: familial primary hyperparathyroidism
Parent terms: is a hyperparathyroidism
